microRNA set: mir-196
Species: Sus scrofa
Database: miEAA, miRBase Family precursor

microRNAs (4):
ssc-mir-196a-2, ssc-mir-196b-1, ssc-mir-196a-1, ssc-mir-196b-2
